# Human papillomavirus type 156 early protein E1 (gene: E1)

Organism: Homo sapiens
Source: Enrichr library Virus-Host PPI P-HIPSTer 2020
Set type: human proteins that interact, or are predicted to interact, with a virus or viral protein
Resource: http://phipster.org/

Genes (36):
- TRIM28 (tripartite motif containing 28)
- GRB2 (growth factor receptor bound protein 2)
- RBL2 (RB transcriptional corepressor like 2)
- TK1 (thymidine kinase 1)
- BAG3 (BAG cochaperone 3)
- TAP2 (transporter 2, ATP binding cassette subfamily B member)
- STAT3 (signal transducer and activator of transcription 3)
- YWHAH (tyrosine 3-monooxygenase/tryptophan 5-monooxygenase activation protein eta)
- SQSTM1 (sequestosome 1)
- ELAVL1 (ELAV like RNA binding protein 1)
- SRC (SRC proto-oncogene, non-receptor tyrosine kinase)
- SFN (stratifin)
- NPM1 (nucleophosmin 1)
- SUMO2 (small ubiquitin like modifier 2)
- APP (amyloid beta precursor protein)
- TERF1 (telomeric repeat binding factor 1)
- ATM (ATM serine/threonine kinase)
- RB1 (RB transcriptional corepressor 1)
- TERF2 (telomeric repeat binding factor 2)
- CSNK2A1 (casein kinase 2 alpha 1)
- VCP (valosin containing protein)
- YWHAB (tyrosine 3-monooxygenase/tryptophan 5-monooxygenase activation protein beta)
- YWHAG (tyrosine 3-monooxygenase/tryptophan 5-monooxygenase activation protein gamma)
- TARS1 (threonyl-tRNA synthetase 1)
- GSK3B (glycogen synthase kinase 3 beta)
- FN1 (fibronectin 1)
- YWHAZ (tyrosine 3-monooxygenase/tryptophan 5-monooxygenase activation protein zeta)
- MSN (moesin)
- VCAM1 (vascular cell adhesion molecule 1)
- CDK2 (cyclin dependent kinase 2)
- STAT1 (signal transducer and activator of transcription 1)
- BRCA1 (BRCA1 DNA repair associated)
- EZR (ezrin)
- RBL1 (RB transcriptional corepressor like 1)
- YWHAQ (tyrosine 3-monooxygenase/tryptophan 5-monooxygenase activation protein theta)
- YWHAE (tyrosine 3-monooxygenase/tryptophan 5-monooxygenase activation protein epsilon)
